Organism: Mus musculus
Source: Mouse Genome Informatics, Mammalian Phenotype annotations of single-gene genotypes

Genes whose perturbation gives this phenotype (22):
- Agtr2 (angiotensin II receptor, type 2): Agtr2<tm1Gsb>/Y PMID:11714657
- Apex1 (apurinic/apyrimidinic endonuclease 1): Apex1<tm1Cur>/Apex1<+> PMID:15472121
- Appl1 (adaptor protein, phosphotyrosine interaction, PH domain and leucine zipper containing 1): Appl1<tm1Ymli>/Appl1<tm1Ymli> PMID:21926268
- Arhgap42 (Rho GTPase activating protein 42): Arhgap42<Gt(CE0477)Wtsi>/Arhgap42<Gt(CE0477)Wtsi> PMID:24335996
- Bmal1 (basic helix-loop-helix ARNT like 1): Bmal1<tm1Bra>/Bmal1<tm1Bra> PMID:21799179
- Bmpr2 (bone morphogenetic protein receptor type 2): Bmpr2<tm1Kmi>/Bmpr2<+> PMID:16027259
- Cacna1h (calcium channel, voltage-dependent, T type, alpha 1H subunit): Cacna1h<tm1Kcam>/Cacna1h<tm1Kcam> PMID:14631046
- Col3a1 (collagen, type III, alpha 1): Col3a1<m1Lsmi>/Col3a1<+> PMID:21071432
- Cul3 (cullin 3): Cul3<tm1.1Arte>/Cul3<+> PMID:26286618
- Cyp2j5 (cytochrome P450, family 2, subfamily j, polypeptide 5): Cyp2j5<tm1Dcz>/Cyp2j5<tm1Dcz> PMID:18716027
- Ddah1 (dimethylarginine dimethylaminohydrolase 1): Ddah1<tm1Pval>/Ddah1<+> PMID:17273169
- Esr2 (estrogen receptor 2 (beta)): Esr2<tm1Unc>/Esr2<tm1Unc> PMID:11799247
- Hprt1 (hypoxanthine phosphoribosyltransferase 1): Hprt1<tm4(Tek-IGF1R)Geno>/Y PMID:22733797
- Il10 (interleukin 10): Il10<tm1Cgn>/Il10<tm1Cgn> PMID:19074677
- Kcnmb1 (potassium large conductance calcium-activated channel, subfamily M, beta member 1): Kcnmb1<tm1Pong>/Kcnmb1<tm1Pong> PMID:11090555; Kcnmb1<tm1Ltor>/Kcnmb1<tm1Ltor> PMID:23255603
- Lepr (leptin receptor): Lepr<db>/Lepr<db> PMID:15885672
- Nos3 (nitric oxide synthase 3, endothelial cell): Nos3<tm1Plh>/Nos3<tm1Plh> PMID:10484454; Nos3<tm1Gdk>/Nos3<tm1Gdk> PMID:9468189; Nos3<tm1Unc>/Nos3<tm1Unc> PMID:10435012
- Or51e1 (olfactory receptor family 51 subfamily E member 1): Or51e1<tm1Jplu>/Or51e1<tm1Jplu> PMID:38507492
- Pdc (phosducin): Pdc<tm1Luhe>/Pdc<tm1Luhe> PMID:19959875
- Ptger2 (prostaglandin E receptor 2 (subtype EP2)): Ptger2<tm1Brey>/Ptger2<tm1Brey> PMID:12167591
- Rgs2 (regulator of G-protein signaling 2): Rgs2<tm1Pngr>/Rgs2<tm1Pngr> PMID:22354966
- Trpc6 (transient receptor potential cation channel, subfamily C, member 6): Trpc6<tm1Lbi>/Trpc6<tm1Lbi> PMID:16055711

Phenotype: increased vasoconstriction
greater ability to constrict the nonstriated, involuntary muscle tissue of the blood vessels
Identifier: MP:0003025
Synonyms: increased vascular smooth muscle contraction
Parent terms: is a abnormal vasoconstriction
